Organism: Xenopus laevis
Source: Alliance of Genome Resources disease annotations
Evidence codes: IEA electronic annotation

Associated genes (1):
- ttc8.L (tetratricopeptide repeat domain 8 L homeolog): implicated via orthology, IEA based on TTC8 (Hsa)

Disease: retinitis pigmentosa 51
A retinitis pigmentosa that has material basis in mutation in the TTC8 gene on chromosome 14q31.
Identifier: DOID:0110398
Synonyms: RP51
Parent terms: is a retinitis pigmentosa
